spondyloepiphyseal dysplasia, nishimura type
Homo sapiens, GenCC gene-disease validity submissions

Identifier: MONDO:0032835

Genes (1):
- MIR140 (microRNA 140): strong (autosomal dominant, Labcorp Genetics (formerly Invitae)) PMID:30804514; moderate (autosomal dominant, G2P) PMID:30804514; strong (autosomal dominant, PanelApp Australia) PMID:30804514 PMID:31633310; limited (autosomal dominant, ClinGen) PMID:30804514
